restless legs syndrome
Rattus norvegicus, Alliance of Genome Resources disease annotations

A central nervous system disease characterized by throbbing, pulling creeping or other unpleasant sensations in the legs and the irresistible urge to move them.

Identifier: DOID:0050425
Synonyms: Ekbom syndrome; hereditary acromelalgia; PERIODIC LIMB MOVEMENTS IN SLEEP; Restless Legs; Restless Leg Syndrome; WED
Parent terms: is a syndrome; is a Intrinsic Sleep Disorders; is a Parasomnias
Evidence codes: IEA electronic annotation; IEP expression pattern

Associated genes (11):
- Btbd9 (BTB domain containing 9): implicated via orthology, IEA based on BTBD9 (Dme), Btbd9 (Mmu)
- Cnp (2',3'-cyclic nucleotide 3' phosphodiesterase): marker via orthology, IEA based on CNP (Hsa)
- Drd3 (dopamine receptor D3): implicated via orthology, IEA based on Drd3 (Mmu)
- Meis1 (Meis homeobox 1): implicated via orthology, IEA based on CUP9 (Sce), Meis1 (Mmu), unc-62 (Cel)
- Meis2 (Meis homeobox 2): implicated via orthology, IEA based on CUP9 (Sce), unc-62 (Cel)
- Meis3 (Meis homeobox 3): implicated via orthology, IEA based on CUP9 (Sce), unc-62 (Cel)
- Ptprd (protein tyrosine phosphatase, receptor type, D): marker, IEP PMID:36053904; IEP PMID:37633178
- Slc11a2 (solute carrier family 11 member 2): marker via orthology, IEA based on SLC11A2 (Hsa)
- Tf (transferrin): implicated via orthology, IEA based on TF (Hsa)
- Tgif1 (TGFB-induced factor homeobox 1): implicated via orthology, IEA based on CUP9 (Sce)
- Tgif2 (TGFB-induced factor homeobox 2): implicated via orthology, IEA based on CUP9 (Sce)
